# negative regulation of complement activation

Organism: Candida albicans SC5314
Source: Gene Ontology annotations
Aspect: biological process
Evidence codes: IDA direct assay; IMP mutant phenotype

Any process that stops, prevents, or reduces the frequency, rate or extent of complement activation.

Genes annotated directly (2):
- HGT1 (Hgt1p): acts upstream of or within, IMP PMID:21844307
- PRA1 (Pra1p): acts upstream of or within, IDA PMID:20644161

Identifier: GO:0045916
Synonyms: down regulation of complement activation; down-regulation of complement activation; downregulation of complement activation; negative regulation of complement cascade
Parent terms: is a negative regulation of immune effector process; is a negative regulation of humoral immune response; is a regulation of complement activation
Regulates: negatively regulates complement activation
